LCLC103H
Homo sapiens, Harmonizome dataset CCLE Cell Line Gene CNV Profiles

disease: carcinoma, large cell (Cell Line Ontology, CLO_0007282)

Set type: cell line
Association: gene-cell line associations by copy number variation of gene across cell lines
Measurement: copy number variation by microarray

High copy number (333):
SLC25A26, PROM1, MSN, CCDC38, MIR4292, AJM1, LOC642236, MIR4673, LCN8, LCN15, RABL6, CCDC183-AS1, TMEM141, CCDC183, SELENOO, MIR3667HG, ANKRD20A1, LOC100128593, SNORA17A, DIPK1B, LCN10, SNHG7, LCN6, SNORA17B, C9orf72,
IFNK, PANX2, TRABD, AGPAT2, EGFL7, MIR126, MIR4674, ZBED4, DMRT2, DMRT3, MOV10L1, MLC1, GOLGA1, OLFML2A, DMRT1, LY6D, LYNX1, NR6A1, ARPC5L, RPL35, WDR38, IL17REL, LOC90834, BRD1, RXRA,
EPB41L1, NORAD, FAM27C, KCNV2, HLA-A, SCAND1, CNBD2, PIM3, CRELD2, RPS6, ACER2, PLIN2, DMAC1, FOCAD, FOXD4, ZNG1A, VLDLR, VLDLR-AS1, DOCK8-AS1, RRAGA, SCARNA8, HAUS6, MIR491, MIR4474, SLC24A2,
MIR4473, HCG4B, MLLT3, ALG12, PUM3, DENND4C, SAXO1, RBM39, SMARCA2, UHRF2, IL33, GLIS3-AS1, LOC642366, REREP3, OR4N4, TPD52L3, MIR4665, RANBP6, OR4M2, OR4N3P, GLDC, PURPL, PHF20, LSP1P3, PRDM9,
AK3, CDC37L1, PLPP6, SPATA6L, MIR101-2, RCL1, RFX3, ISL1, KDM4C, SLC1A1, LOC340107, CDH9, PMCHL1, CD274, MLANA, ERMP1, BRD10, E2F3, GLIS3, LINC01020, ICE1, MIR4278, SRD5A1, TENT4A, PLGRKT,
LINC01018, UBE2QL1, LINC02145, MED10, LOC401177, HLA-H, PDCD1LG2, CFAP90, FASTKD3, RIC1, NSUN2, IRX2-DT, IRX2, JADE2, CDH18, IRX1, ADAMTS16, BASP1-AS1, BASP1, CDH12, VCL, PLAU, C10orf55, MTRR, TAS2R1,
MIR4636, MIR4458, MIR4458HG, LOC729506, AP3M1, LOC442132, SNORD123, SNHG18, XTBD1, ADCY2, PELO, SAR1B, PTGER4, ATPSCKMT, MROH2B, TTC33, SNORD72, LOC100506548, RPL37, CARD6, PRKAA1, IRX4, ECD, NUDT13, FAM149B1,
DNAJC9, MSS51, MRPS16, CFAP70, ANXA7, DNAJC9-AS1, P4HA1, SLC45A2, RXFP3, TARS1, LOC340113, RIMOC1, FBXO4, LINC01019, ADAMTS12, CCL28, HMGCS1, A1CF, MRPL36, NDUFS6, MIR4277, MARCHF6, CCT5, ANKRD33B, ROPN1L,
SELENOP, MYO10, ITGA1, ITGA2, GLUD1P3, BMS1P4, GDNF, C7, PLCXD3, NPR3, SUB1, PPP3CB, USP54, AMACR, C1QTNF3, LOC648987, LOC153684, NIM1K, LOC100132356, ANXA2R, ZBTB35, LOC646719, SLC1A3, GUSBP1, OXCT1,
MIR548AE2, DAB2, CCDC152, C9, CHCHD1, SEC24C, POFUT4, GHR, DAP, TMEM267, IL7R, C5orf34, LOC285692, CMBL, PAIP1, SPEF2, SYNPO2L, MYOZ1, AGAP5, CDH10, CPLANE1, NUP155, NIPBL, MRPS30, SEMA5A,
MIR4279, MTMR12, DROSHA, C5orf22, LRRC14B, CCDC127, PLEKHG4B, ZFR, CDH6, MIR580, SKP2, NDST2, ZSWIM8-AS1, ZSWIM8, NADK2, FYB1, LMBRD2, CAPSL, SDHA, PDCD6, UGT3A2, UGT3A1, CAMK2G, NRG2, EGFLAM-AS4,
WDR70, MIR4637, OTULINL, EGFLAM, PTPRD, MARCHF11, RETREG1, LOC728613, ZNF622, AHRR, SLC9A3-OT1, MIR4456, EXOC3-AS1, EXOC3, SLC9A3, LOC727924, C1QTNF3-AMACR, RICTOR, MIR3650, RANBP3L, NNT, DOCK8, EYS, TTC23L, RAD1,
BRIX1, DNAJC21, AGXT2, ANKH, LOC100130744, OTULIN, LIFR, SDHAP3, FGF10, DNAH5, LPCAT1, EMB, PARP8, MIR4457, CLPTM1L, PRLR, OSMR, RAI14, FBXL7, SLC6A3, TRIP13, ADK, C6, CEP72, BRD9,
LOC100506688, NKD2, MIR4635, SLC6A19, JAK2, SLC6A18, PDZD2, TERT

Low copy number (395):
G6PD, FAM3A, SYN3, IKBKG, MAP6, MIR3924, ZFP90, MED15, PHACTR2, MIR4764, IFT27, LL22NC01-81G9.3, CYTH4, RAC2, NCF4, CSF2RB, CIMIP4, TST, MPST, SSTR3, IL2RB, FOXRED2, EIF3D, KLF7, CSTF2T,
LOC100130899, SLC25A17, XPNPEP3, ENTHD1, ST13, MIR4766, DNAJB7, RBX1, SCARNA3, SRRD, HPS4, TFIP11, MIR548J, ASPHD2, LIMD1-AS1, LIMD1, SACM1L, ISX, MN1, TOM1, MIR3909, RASD2, MCM5, HMGXB4, APOL6,
ADSL, MIR3199-2, MIR3199-1, PITPNB, TTC28-AS1, YWHAH-AS1, YWHAH, AP1B1P1, RFPL2, RTCB, RFPL3, RFPL3S, FBXO7, HDHD5-AS1, TMEM121B, CECR3, TSPO, BIK, MCAT, KLHL22, DGCR6L, MIR1286, RTN4R, GRID2, MIR1281,
BCAS3, TIMP3, ARHGEF28, LARGE1, SEPT5-GP1BB, SEPTIN5, GP1BB, CACNG2, PVALB, C1QTNF6, TMPRSS6, KCTD17, PISD, SLC5A4, DEPDC5, LOC339666, MBL2, DKK1, C22orf42, COP1, CRYBA4, CRYBB1, MRTFA, GRAP2, CACNA1I,
HDHD5, IL17RA, ADA2, EFCAB6-AS1, TTLL12, PARVG, PNPLA3, SEPTIN14P20, ZNF74, MIR4493, LOC341056, HSPA8, BSX, CRTAM, CLMP, HMOX1, LINC00229, LINC00207, RTL6, NUP50-DT, MIR1249, KIAA0930, UPK3A, OR11H1, BLOC1S5-TXNDC5,
RGL4, GUSBP11, CRYBB2, APOL5, MB, IGLL3P, TBX1, PRKG1-AS1, SFI1, PRR14L, CECR7, JHY, MCHR1, SACK1F, MIR4761, SAMM50, PNPLA5, SCARF2, OR8D4, OR6X1, OR4D5, OR6T1, TMEM225, OR6M1, OR10S1,
VWA5A, OR8G2P, SMC1B, RIBC2, KLHL2, MSMO1, GK3, MIR578, TRIM61, FAM218A, BMS1P20, OR10G4, OR10G9, MPPED1, LARGE-AS1, SEZ6L, OR8D2, OR8B3, OR8B2, OR8B8, OR8G1, OR8G5, OR8B4, OR8D1, FYRD1,
PANX3, SIAE, SPA17, OR8B12, VSIG2, NRGN, ESAM, HEPACAM, HEPN1, OR8A1, ELFN2, TXN2, GAB4, APELA, KIR3DL2, GRK3, TNRC6B, MIAT, CCDC15, ZNF202, OR10G7, OR10G8, TMEM192, TRIM60, TMEM218,
FEZ1, RBFOX2, PUS3, HYLS1, PATE4, ROBO4, STT3A, CHEK1, ACRV1, PATE1, PATE2, MSANTD2, PATE3, BICD1, APOL2, BPIFC, HIC2, KIRREL3-AS3, MIR3167, VPREB1, NUP50, DDX25, RPUSD4, SRPRA, SIRAL1,
FOXRED1, GSEC, SIRAL2, CRYBB2P1, YPEL1, TPST2, LRRC74BNL, SLC7A4, P2RX6, P2RX6P, COMT, MIR130B, MIR301B, EIF4ENIF1, SERPIND1, ROBO3, EI24, APOL1, SLC5A1, POM121L4P, TMEM191C, MIR4756, CRKL, TLL1, MIR185,
KIRREL3-AS2, ST3GAL4, TIRAP, PARVB, DCPS, SULT4A1, EP300, ATXN10, GRAMD1B, MIR374B, MIR374A, MIR421, MIR545, ZCCHC13, MIR374C, FTX, LRRC74B, AIFM3, ADAMTS15, NFRKB, APLP2, TMEM45B, ZBTB44, ST14, PRDM10-DT,
ARHGAP8, PRDM10, SNAP29, SENCR, KCNJ1, CELSR1, FLI1, TMEM191A, CDON, TMEM191B, PI4KAP1, RIMBP3, KIR2DS4, MIR3618, RANBP1, TRMT2A, LOC388849, ZDHHC8, LOC284865, LINC00896, TXNRD2, KCNJ5-AS1, SHISAL1, CPE, FBLN1,
DDX17, SLC16A2, JPX, THAP7-AS1, SDF2L1, PHF21B, PDE1C, MIR1306, MYO18B, ARHGAP32, KCNJ5, APOL3, TRPM1, THAP7, LZTR1, SNX19, SLC37A2, DGCR8, BARX2, SCUBE1, YDJC, UBE2L3, SPATA19, ADAMTS8, EFCAB6,
ACAD8, THYN1, JAM3, VPS26B, ARVCF, TANGO2, PI4KAP2, B3GAT1, PCOTH, C1QTNF9B, MICU2, ZNF595, NCAPD3, GLB1L3, ZDHHC20, SAP18, SKA3, MRPL57, TEK, PPIL2, TTC28, MIR4697, IGSF9B, CCDC116, LINC00327,
APOL4, IL17D, BASP1P1, EEF1AKMT1, GLB1L2, MIPEP, GNB1L, RTL10, TP53AIP1, ZNF718, SEC22B, MAPK1, XPO4, GJB6, GJB2, SACS, UBASH3B, RNU6-67P, MIR4499, LOC100128239, GBP3, LINC00424, PRR5, B3GAT1-DT, SGCG,
SMIM31, PI4KA, NLGN1, FGF9, CRYL1, LTBP1, IFT88, LATS2, KIRREL3, PKNOX2, ETS1, REXO6P, EQTN, MOB3B, IFT74, CIMAP1B, GSTM2, PCDH15, LRP5L, ST8SIA1
